Organism: Arabidopsis thaliana
Source: Gene Ontology annotations
Aspect: cellular component
Evidence codes: IBA biological aspect of ancestor; IDA direct assay; IEA electronic annotation; ISS sequence or structural similarity

Genes annotated directly (5):
- AT2G20635 (protein kinase and Mad3-BUB1-I domain-containing protein): part of, ISS
- EMB3006 (embryo defective 3006): is active in, IDA PMID:34850467
- AT3G60660 (spindle/kinetochore-associated-like protein): part of, IBA
- AT2G24970 (spindle/kinetochore-associated protein): part of, IEA; IBA
- AT5G06590 (uncharacterized protein): part of, IEA

Further genes annotated to more specific terms (5):
MIS12, AT3G48210, AT3G54630, AT1G61000, AT3G08880

GO term: outer kinetochore
The region of a kinetochore most external to centromeric DNA; this outer region mediates kinetochore-microtubule interactions.
Identifier: GO:0000940
Synonyms: condensed chromosome outer kinetochore; condensed nuclear chromosome outer kinetochore; outer kinetochore of condensed chromosome; outer kinetochore of condensed nuclear chromosome
Parent terms: is a protein-containing complex; part of kinetochore
Child terms with annotated genes: MIS12/MIND type complex (2); Ndc80 complex (4)
